# GOBP_DNA_INTEGRATION

Organism: Homo sapiens
Source: MSigDB 2026.2.Hs, GO biological process

DNA integration

Members (7):
SCAND3, NYNRIN, KRABD2, GIN1, THAP9, SETMAR, SMARCB1

Exact source: GO:0015074
